# voltage-gated calcium channel activity

Organism: Homo sapiens
Source: Harmonizome dataset GO Molecular Function Annotations
Set type: molecular function
Association: gene-molecular function associations from curated gene annotations
Measurement: association by literature curation

Catalysis of the transmembrane transfer of a calcium ion by a voltage-gated channel. A voltage-gated channel is a channel whose open state is dependent on the voltage across the membrane in which it is embedded. (Gene Ontology, GO_0005245)

Genes (44):
ITGAV, TPCN2, CACNA2D4, CACNB3, NALCN, CACNA1D, CACNB2, CACNG8, CATSPER2, TPCN1, CATSPER1, PKD2, TMEM266, CACNA1B, CACNG5, CACNA1G, CACNG6, CACNA2D1, OPRM1, CACNA1A, CACNG7, TMC1, CACNA2D2, GAS6, CACNA1F,
CACNA1C, CACNA2D3, IL1RAPL1, CATSPER3, CACNA1E, CACNG4, CACNG1, RYR1, CACNA1I, CACNG3, CACNB4, CACNA1H, CATSPER4, GRM7, CACNA1S, CACNG2, NCS1, TMC2, CACNB1

Link: http://amigo.geneontology.org/amigo/term/GO:0005245
